Organism: Mus musculus
Source: Gene Ontology annotations
Aspect: molecular function
Evidence codes: IBA biological aspect of ancestor; IDA direct assay; IEA electronic annotation; ISO sequence orthology; ISS sequence or structural similarity

Genes annotated directly (13):
- Dhx9 (DExH-box helicase 9): enables, ISO
- Elof1 (ELF1 homolog, elongation factor 1): enables, IBA; ISO; ISS PMID:34108662
- Elp2 (elongator acetyltransferase complex subunit 2): contributes to, IEA; ISO
- Ercc5 (excision repair cross-complementing rodent repair deficiency, complementation group 5): enables, ISO
- Esrrb (estrogen related receptor, beta): enables, IDA PMID:23019124
- Myzap (myocardial zonula adherens protein): enables, ISO
- Ncoa3 (nuclear receptor coactivator 3): enables, IDA PMID:23019124
- Pcf11 (PCF11 cleavage and polyadenylation factor subunit): enables, IEA; ISS; IBA; ISO
- Rprd1b (regulation of nuclear pre-mRNA domain containing 1B): enables, ISS; IBA; ISO
- Smyd2 (SET and MYND domain containing 2): enables, IDA PMID:20305823
- Smyd3 (SET and MYND domain containing 3): enables, IDA PMID:23752591
- Wdr43 (WD repeat domain 43): enables, IDA PMID:31128943
- Zfp326 (zinc finger protein 326): enables, ISS; ISO

Genes annotated directly: enables, IEA; ISO (5):
- Ago1 (argonaute RISC catalytic subunit 1)
- Ago2 (argonaute RISC catalytic subunit 2)
- Gpn1 (GPN-loop GTPase 1)
- Polr2m
- Uri1 (URI1, prefoldin-like chaperone)

Genes annotated directly: enables, IBA (6):
Ctr9, Rprd1a, Rprd2, Scaf8, Supt4a, Supt4b

Genes annotated directly: enables, ISS; IEA; ISO (6):
Ccar2 Gtf2b Hnrnpu Recql5 Rtraf Whr1

Genes annotated directly: enables, ISS; IBA; IEA; ISO (4):
Paf1, Cdc73, Wac, Uvssa

Further genes annotated to more specific terms (31):
Taf1, Gtf2e2, Ctdp1, Scaf4, Ercc1, Ar, Tbp, Edf1, Pcif1, Nolc1, Gtf2a2, Rtf1, Taf7, Ahr, Ruvbl2, Nop58, Znhit6, Gtf2f1, Leo1, Esr1, Ercc4, Brd4, Ruvbl1, Drap1, Gtf2a1,
Tcf4, Foxf2, Scaf1, Crebbp, Trp53, Fbl

GO term: RNA polymerase II complex binding
Binding to an RNA polymerase II core enzyme, a multisubunit eukaryotic nuclear RNA polymerase typically composed of twelve subunits.
Identifier: GO:0000993
Synonyms: RNA polymerase II core binding; RNAP II core binding
Parent terms: is a RNA polymerase core enzyme binding
Child terms with annotated genes: RNA polymerase II general transcription initiation factor binding (26); RNA polymerase II C-terminal domain binding (11)
